# membrane tubulation

Organism: Aspergillus nidulans FGSC A4
Source: Gene Ontology annotations
Aspect: biological process
Evidence codes: IEA electronic annotation

A membrane organization process resulting in the formation of a tubular projection. This may face inwardly (as in tubular membrane invaginations) or outwardly (as in endosomal tubules).

Genes annotated directly (1):
- ANIA_01093 (dynamin-related GTPase MGM1): involved in, IEA

Identifier: GO:0097749
Parent terms: is a membrane organization
